D-xylose metabolic process
Escherichia coli K-12, Gene Ontology annotations

The chemical reactions and pathways involving D-xylose, a naturally occurring plant polysaccharide.

Identifier: GO:0042732
Synonyms: D-xylose metabolism
Parent terms: is a pentose metabolic process
Child terms with annotated genes: D-xylose catabolic process (2)
Aspect: biological process
Evidence codes: IEA electronic annotation; IMP mutant phenotype

Genes annotated directly (4):
- xylA (xylose isomerase): involved in, IEA
- xylF (xylose ABC transporter periplasmic binding protein): acts upstream of or within, IMP PMID:9371449
- xylG (xylose ABC transporter ATP binding subunit): acts upstream of or within, IMP PMID:9371449
- xylH (xylose ABC transporter membrane subunit): acts upstream of or within, IMP PMID:9371449

Further genes annotated to more specific terms (1):
xylB
